Organism: Saccharomyces cerevisiae S288C
Source: Gene Ontology annotations
Aspect: biological process
Evidence codes: IDA direct assay; IEA electronic annotation; ISS sequence or structural similarity

Genes annotated directly (4):
- OPT1: involved in, IDA PMID:16149917
- OPT2 (Opt2p): involved in, IDA PMID:9643541
- PTR2 (Ptr2p): involved in, IEA
- YGL114W (uncharacterized protein): involved in, ISS PMID:11788967

Further genes annotated to more specific terms (7):
- DAL5 (allantoate permease)
- GEX1 (glutathione exchanger)
- GEX2 (glutathione exchanger)
- MDL1 (ATP-binding cassette permease MDL1)
- MDL2 (ATP-binding cassette permease MDL2)
- SEO1 (putative permease SEO1)
- STE6 (ATP-binding cassette a-factor transporter STE6)

GO term: oligopeptide transport
The directed movement of oligopeptides into, out of or within a cell, or between cells, by means of some agent such as a transporter or pore. Oligopeptides are molecules that contain a small number (2 to 20) of amino-acid residues connected by peptide linkages.
Identifier: GO:0006857
Parent terms: is a peptide transport; is a nitrogen compound transport
Child terms with annotated genes: oligopeptide transmembrane transport (11); dipeptide transport (3); tripeptide transport (4)
